Organism: Rattus norvegicus
Source: Rat Genome Database disease ontology annotations
Evidence codes: ISO sequence orthology

Genes annotated directly (1):
- Gc (vitamin D binding protein): susceptibility, ISO PMID:27109820

Disease: steroid-resistant asthma
Asthma in patients that show very poor or no response to high doses of inhaled or systemic corticosteroids.
Identifier: DOID:9009421
Parent terms: is a asthma
